Desulfitobacterium hafniense Y51: curated Gene Ontology annotations
Source: UniProt-GOA
Evidence codes: EXP inferred from experiment

cytoplasm (cellular component, GO:0005737)
- pceA (Tetrachloroethene reductive dehalogenase): located in, EXP PMID:22961902

extracellular region (cellular component, GO:0005576)
- pceA: located in, EXP PMID:12057934; located in, EXP PMID:22961902

plasma membrane (cellular component, GO:0005886)
- pceA: located in, EXP PMID:22961902

tetrachloroethene reductive dehalogenase activity (molecular function, GO:0050629)
- pceA: enables, EXP PMID:12057934; enables, EXP PMID:24814779

trichloroethene reductive dehalogenase activity (molecular function, GO:0050697)
- pceA: enables, EXP PMID:24814779; enables, EXP PMID:12057934
